Organism: Rattus norvegicus
Source: Gene Ontology annotations
Aspect: molecular function
Evidence codes: ISS sequence or structural similarity

Genes annotated directly (1):
- Adh6: enables, ISS

GO term: aryl-alcohol dehydrogenase (NAD+) activity
Catalysis of the reaction: an aromatic alcohol + NAD+ = an aromatic aldehyde + NADH + H+.
Identifier: GO:0018456
Parent terms: is a alcohol dehydrogenase (NAD+) activity
